Phenotype: Arthrogryposis-like hand anomaly
Species: Homo sapiens
Database: Human Phenotype Ontology gene annotations
Identifier: HP:0005612
Parent terms: is a Distal arthrogryposis

Genes with this phenotype in their diseases (2):
- REEP1 (receptor accessory protein 1): spinal muscular atrophy, distal, autosomal recessive, 6 (OMIM:620011, 1/1)
- MED13L (mediator complex subunit 13L): Developmental delay-facial dysmorphism syndrome due to MED13L deficiency (ORPHA:369891, occasional)
